Organism: Homo sapiens
Source: DIANA-TarBase v9

Targets supported by HITS-CLIP (31):
MARCHF7 JKAMP CCNT2 DYNC1LI2 CDK13 GTF2B PPM1G BLTP1 IREB2 MACF1 CDH11 ZBTB7B NUP85 PIM1 FZD1 ENTPD2 GOLGA4 AMOT TANC1 PHC3 NIN OSR2 TRHDE ADAR PCM1
NF1 SETD2 LRBA EFNB2 BRIX1 CDC27

Targets supported by HITS-CLIP, PAR-CLIP (6):
HEG1 MDM2 SEC24C SERTAD3 TAOK1 UBQLN1

Targets supported by PAR-CLIP (293):
PHB2, KMT2C, TNPO1, ANP32E, SON, UBE4A, ITGA3, CCNG2, TNKS, MYG1, ZW10, DCBLD2, CPD, SPTBN1, CEP63, IER3IP1, DDX17, CD74, XPO5, FBXO22, PFAS, GRB2, TPT1, TMEM38B, SLC7A5,
PSMA5, SRP68, KCNK6, CCAR1, MIDEAS, VPS29, CDC73, NAA40, AKAP11, NISCH, SLC6A6, HMGXB4, PTK7, MED14, ATP6V1E1, KARS1, SLC39A1, PPP6C, LONRF1, BAP1, USP19, MXD1, SLMAP, TMEM231, VPS26C,
FUBP1, MYH9, UBN2, RAB8A, E2F7, CLTC, PLK2, STIP1, SRCAP, PATJ, CNNM2, PRRC2A, CGN, EPRS1, SELENON, SKA2, HNRNPF, DDB1, BCL11A, CPEB4, ATG16L1, WSB1, SMG8, ARHGAP5, NPLOC4,
TCP1, MECP2, TAF5L, MTERF1, UBE2E1, TGOLN2, WDR33, PNRC1, MAP7D1, LATS1, AHR, CELF1, SLC38A2, TMEM106C, MARF1, RHOA, RAB3D, ZIC5, YOD1, MAP3K9, PPP3CA, ANKRD40, TRAM1, DHX38, UBA6,
NBPF12, SEC61A1, LRP6, VAPA, THUMPD3, TNRC6A, FRAT2, UBE2D3, GATA2, KAT6A, CEP192, RLF, BLOC1S2, CGGBP1, THAP4, LSM14A, FAT1, PAWR, STAM2, TMED7, HP1BP3, RFC1, FNBP1, CHPT1, ATAD1,
GLG1, RRM2B, XPO4, RFX7, EVI5, ITSN1, PRR12, ARID3B, UBE3C, TMEM68, SATB2, EIF1B, STC2, HS2ST1, SECISBP2L, CTDSPL2, BRWD1, PEX13, KRI1, PHAF1, PITHD1, ARMC1, ETF1, NRAS, MED10,
HNRNPH2, TES, GGA3, NR3C1, MED1, SF3B2, SLC67A2, ST7, SLC35A5, YME1L1, G3BP1, ARID1A, NCOA1, EIF2B2, TMEM167B, CCNT1, SC5D, GNB1, HSP90AA1, ARMC9, MAFF, TET3, ZNF395, ZNF776, IPO7,
SMG1, GSKIP, HSDL1, R3HDM4, EIF4G1, COMMD2, ARHGAP19, ZSWIM6, AGO2, AZIN1, ELK4, CLDND1, PRDM4, MED6, KLF6, EXOSC2, SETD7, TM9SF3, CBFB, MON2, IRF4, MANF, MMRN2, YTHDC1, WDR5,
CNN3, AZI2, GLCCI1, SAMM50, KLHL28, NCOA4, SLC16A14, AP1G1, SERF1A, FZD6, GXYLT1, MAT2B, ATF3, NUFIP2, SRSF7, TMCO1, DDX3X, AP3B1, PSME4, TOPBP1, CAPN2, SFPQ, RBFOX2, TBL1XR1, MAPK1,
RAD50, USP33, SMIM15, HNRNPK, KPNA6, USP8, SEMA7A, BNIP3L, ZNFX1, ZFP36, PCBP1, MTMR4, GOLM2, RPL19, CHD3, DIS3, LMO3, ZNF638, PRRC2C, BMF, KITLG, PTPN14, ARCN1, WAC, USF3,
SNX6, TIPARP, STK35, PPRC1, BLCAP, SGTA, ZNF100, BUD13, ICE1, ARF1, H4C8, GTPBP2, RELL1, HEATR1, ZBTB21, EEF1A1, CLEC18B, TMEM59, ATP5MC3, MSH3, DRAM1, SLC4A1AP, ZBTB20, MTF2, PDE4B,
AKR1A1, ANAPC5, EXO1, SLFN11, ENSG00000257390, API5, FAM168B, NAA50, TOP1, GPHN, CLP1, SLC30A6, MIMS1, BRCA2, BAZ2A, BAZ1B, ATP11A, ARL5B

microRNA: hsa-miR-577
